Organism: Rattus norvegicus
Source: Rat Genome Database disease ontology annotations
Evidence codes: ISO sequence orthology

Genes annotated directly (1):
- Gpc4 (glypican 4): ISO from OMIM; ISO from ClinVar PMID:25741868

Disease: Keipert syndrome
A syndrome characterized by craniofacial and digital abnormalities, mild to severe congenital sensorineural hearing loss, and variable learning difficulties that has material basis in hemizygous mutation in the GPC4 gene on chromosome Xq26.2.
Identifier: DOID:0111842
Synonyms: GPC4-RELATED CONDITION; KPTS; nasodigitoacoustic syndrome
Parent terms: is a X-linked recessive disease; is a syndrome; is a Lower Extremity Deformities, Congenital; is a Deafness
